DNAH17 (Homo sapiens): relations recorded in MSigDB transcription factor motif sets

DNAH17 has its expression controlled by FOXO4; GATA4; LMO2; TCF3; ZEB1.